# Mouse Motor Cortex-cross-species cluster-Sncg+ GABAergic Neuron 4

Organism: Mus musculus
Source: Enrichr library Azimuth 2023
Set type: marker genes of a cell type
Resource: https://azimuth.hubmapconsortium.org/

Genes (9):
- Cntnap5b (contactin associated protein-like 5B)
- Col14a1 (collagen, type XIV, alpha 1)
- Itga8 (integrin alpha 8)
- Npas1 (neuronal PAS domain protein 1)
- Nrxn3 (neurexin III)
- Rxfp1 (relaxin/insulin-like family peptide receptor 1)
- Sncg (synuclein, gamma)
- Tafa1 (TAFA chemokine like family member 1)
- Tnfaip8l3 (tumor necrosis factor, alpha-induced protein 8-like 3)
